Organism: Xenopus laevis
Source: Alliance of Genome Resources disease annotations
Evidence codes: IEA electronic annotation

Associated genes (8):
- foxp1.L (forkhead box P1 L homeolog): marker via orthology, IEA based on FOXP1 (Hsa)
- foxp1.S (forkhead box P1 S homeolog): marker via orthology, IEA based on FOXP1 (Hsa)
- gja1.L (gap junction protein alpha 1 L homeolog): implicated via orthology, IEA based on GJA1 (Hsa)
- gja1.S (gap junction protein alpha 1 S homeolog): implicated via orthology, IEA based on GJA1 (Hsa)
- nkx2-5.L (NK2 homeobox 5 L homeolog): implicated via orthology, IEA based on NKX2-5 (Hsa)
- nkx2-5.S (NK2 homeobox 5 S homeolog): implicated via orthology, IEA based on NKX2-5 (Hsa)
- rbfox2.L (RNA binding fox-1 homolog 2 L homeolog): marker via orthology, IEA based on RBFOX2 (Hsa)
- rbfox2.S (RNA binding fox-1 homolog 2 S homeolog): marker via orthology, IEA based on RBFOX2 (Hsa)

Disease: hypoplastic left heart syndrome
A congenital heart disease characterized by abnormal development of the left-sided structures of the heart.
Identifier: DOID:9955
Synonyms: HLHS; left heart hypoplasia syndrome
Parent terms: is a congenital heart disease; is a syndrome
